Set: regulation of low-density lipoprotein particle clearance
Species: Homo sapiens
Database: Harmonizome dataset GO Biological Process Annotations
Description: Any process that modulates the rate, frequency or extent of low-density lipoprotein particle clearance. Low-density lipoprotein particle clearance is the process in which a low-density lipoprotein particle is removed from the blood via receptor-mediated endocytosis and its constituent parts degraded. (Gene Ontology, GO_0010988)
Link: http://amigo.geneontology.org/amigo/term/GO:0010988
Set type: biological process
Association: gene-biological process associations from curated gene annotations
Measurement: association by literature curation

Genes (7):
- PCSK9 (proprotein convertase subtilisin/kexin type 9)
- CSK (C-terminal Src kinase)
- HNRNPK (heterogeneous nuclear ribonucleoprotein K)
- APOC3 (apolipoprotein C3)
- FGF21 (fibroblast growth factor 21)
- MYLIP (myosin regulatory light chain interacting protein)
- CNPY2 (canopy FGF signaling regulator 2)
